# AKL1

Organism: Saccharomyces cerevisiae
Source: YeastEnrichr library PPI Hubs BioGRID 2018
Set type: interaction partners of the named gene

Genes (112):
- ABP140 (tRNA(Thr) (cytosine(32)-N(3))-methyltransferase)
- ADE5
- AIM10 (putative proline--tRNA ligase AIM10)
- AKL1 (serine/threonine protein kinase AKL1)
- ALY2 (Aly2p)
- ARC1 (Arc1p)
- ARK1 (serine/threonine protein kinase ARK1)
- ART10 (Art10p)
- ATG18 (phosphoinositide binding protein ATG18)
- BMH1 (14-3-3 family protein BMH1)
- CCR4 (CCR4-NOT core exoribonuclease subunit CCR4)
- CCT6 (chaperonin-containing T-complex subunit CCT6)
- CDC31 (centrin)
- CKA2 (casein kinase 2 catalytic subunit CKA2)
- CMK1 (calmodulin-dependent protein kinase CMK1)
- CMR1 (Cmr1p)
- CRM1 (exportin CRM1)
- CRZ1 (DNA-binding transcription factor CRZ1)
- DBP9 (ATP-dependent DNA/RNA helicase)
- DHH1 (DExD/H-box ATP-dependent RNA helicase DHH1)
- DPC29 (post-initiation translation factor DPC29)
- DPS1 (aspartate--tRNA ligase DPS1)
- DSN1 (MIND complex subunit DSN1)
- EDE1 (Ede1p)
- ENT2 (epsin)
- FBP1 (fructose 1,6-bisphosphate 1-phosphatase)
- FIN1 (Fin1p)
- FOX2 (bifunctional hydroxyacyl-CoA dehydrogenase/enoyl-CoA hydratase FOX2)
- FPK1 (serine/threonine protein kinase FPK1)
- FSH2 (putative serine hydrolase)
- GAD1 (glutamate decarboxylase GAD1)
- GND2 (phosphogluconate dehydrogenase (decarboxylating) GND2)
- GRE1 (Gre1p)
- GSF2 (Gsf2p)
- GSY2 (glycogen (starch) synthase GSY2)
- HHF1 (histone H4)
- HHF2 (histone H4)
- HHT1 (histone H3)
- HHT2 (histone H3)
- HMT1 (protein-arginine omega-N methyltransferase HMT1)
- HOG1 (mitogen-activated protein kinase HOG1)
- HSP82 (Hsp90 family chaperone HSP82)
- HST1 (histone deacetylase HST1)
- HTS1 (histidine--tRNA ligase)
- IMA1 (oligo-1,6-glucosidase IMA1)
- ISW1 (chromatin-remodeling ATPase ISW1)
- IVY1 (Ivy1p)
- JJJ1 (Jjj1p)
- LEU4 (2-isopropylmalate synthase LEU4)
- LGE1 (Lge1p)
- LSB3 (Lsb3p)
- MET2 (homoserine O-acetyltransferase)
- MIP6 (Mip6p)
- MRPL13 (mitochondrial 54S ribosomal protein mL50 MRPL13)
- MVP1 (Mvp1p)
- NAB2 (mRNA-binding protein NAB2)
- NSR1 (Nsr1p)
- NUP49 (FG-nucleoporin NUP49)
- PAN1 (actin cytoskeleton-regulatory complex protein PAN1)
- PAN5 (2-dehydropantoate 2-reductase PAN5)
- PEX14 (Pex14p)
- PFK1 (6-phosphofructokinase subunit alpha)
- PKC1 (protein kinase C)
- PKP2 (protein kinase PKP2)
- POT1 (acetyl-CoA C-acyltransferase)
- PRC1 (carboxypeptidase C PRC1)
- PRE9 (proteasome core particle subunit alpha 3)
- PRK1 (serine/threonine protein kinase PRK1)
- PTK2 (protein kinase PTK2)
- PUF2 (Puf2p)
- PXP2 (Pxp2p)
- RHB1 (putative GTPase RHB1)
- RIB2 (bifunctional DRAP deaminase/tRNA pseudouridine synthase RIB2)
- RIM11 (serine/threonine protein kinase RIM11)
- RPB3 (DNA-directed RNA polymerase II core subunit RPB3)
- RPL40A (ubiquitin-60S ribosomal protein eL40 RPL40A fusion protein)
- RPL40B (ubiquitin-60S ribosomal protein eL40 RPL40B fusion protein)
- RPN11 (proteasome regulatory particle lid subunit RPN11)
- RPS26B (40S ribosomal protein eS26 RPS26B)
- RSC6 (Rsc6p)
- SAP185 (Sap185p)
- SCD5 (Scd5p)
- SCP160 (Scp160p)
- SEC2 (guanine nucleotide exchange factor SEC2)
- SET5 (S-adenosylmethionine-dependent methyltransferase)
- SKI8 (SKI complex subunit WD repeat protein SKI8)
- SLA1 (cytoskeletal protein-binding protein SLA1)
- SLA2 (Sla2p)
- SPT16 (chromatin-remodeling protein SPT16)
- SPT21 (Spt21p)
- SRP40 (Srp40p)
- SSA1 (Hsp70 family ATPase SSA1)
- SSB2 (Hsp70 family ATPase SSB2)
- SSE1 (adenyl-nucleotide exchange factor SSE1)
- SSF2 (rRNA-binding ribosome biosynthesis protein)
- STE50 (Ste50p)
- STI1 (Hsp90 cochaperone STI1)
- TPK2 (cAMP-dependent protein kinase catalytic subunit TPK2)
- TPK3 (cAMP-dependent protein kinase catalytic subunit TPK3)
- TRM9 (tRNA (carboxymethyluridine(34)-5-O)-methyltransferase)
- TRP4 (anthranilate phosphoribosyltransferase)
- TRZ1 (tRNase Z)
- UBP15 (ubiquitin-specific protease UBP15)
- UBP5 (putative ubiquitin-specific protease UBP5)
- UTP25 (rRNA-binding ribosome biosynthesis protein UTP25)
- VHS1 (putative serine/threonine protein kinase VHS1)
- VHS3 (phosphopantothenoylcysteine decarboxylase complex subunit VHS3)
- YAP1801 (Yap1801p)
- YBL055C (3'-5'-exodeoxyribonuclease)
- YDR239C (uncharacterized protein)
- YHR214C-C (gag protein)
- YMR196W (uncharacterized protein)
